Gene set: SNU-1076
Species: Homo sapiens
Database: Enrichr library DepMap CRISPR GeneDependency CellLines 2023
Set type: genes whose CRISPR knockout reduces the fitness of a cancer cell line
Resource: https://depmap.org/

Genes (346):
ABRAXAS1, ACACA, ACSL3, ADAT3, AIFM1, ALG10B, ALG6, ALG8, ALX3, ANKRD49, APH1A, ARHGEF7, ARPC2, ATP23, ATP5PF, ATXN10, BCS1L, BLTP2, BRAT1, BRCA2, BRD7, BRI3, BTAF1, C18ORF21, CA5A,
CASC3, CCDC144A, CCDC78, CD151, CD276, CDC25B, CDK6, CEP43, CEP55, CEPT1, CERS2, CIT, CITED4, CKAP2L, CMIP, COA5, COG2, COG6, COIL, COX5B, COX6B1, COX6C, CROCC, CRYGD, CTAGE9,
CTC1, CTDNEP1, CWC25, CXXC1, CYB561D1, CYB5B, CYC1, CYP4F11, DMAC1, DNAAF9, DPH2, DPM2, DPM3, DPPA2, DUXA, DYNC1LI2, EEIG1, EFR3A, EIF5AL1, ENO1, EPC2, ERBB2, ERBB3, ESCO2, ESRRA,
EXT2, EXTL3, FANCD2, FARS2, FASN, FBLIM1, FEV, FIS1, FKBP1A, FLII, FOXO3, FRG2C, GAB1, GATAD2A, GATB, GGNBP2, GJA3, GLRX5, GMNN, GOLGA6L6, GOLGA8N, GOLGA8R, GPI, GRHL2, GRSF1,
GTPBP1, GTPBP2, GTPBP8, GUCA2A, H1-2, H2AC8, HAPSTR1, HEMK2, HNRNPA1, HSBP1, HSD17B10, HSF4, ICE2, IFITM2, INTS14, INTS15, IST1, ITGA7, ITGB1, JMJD6, KCNC4, KCNIP3, KDM8, KIF14, KIF22,
KLF5, KRTAP10-9, KRTAP17-1, LAMTOR4, LARS2, LCE3A, LCE3C, LGALS9B, LRRC37A2, LRRC37B, LSM12, LST1, MARCHF5, MBTPS2, MED24, MEMO1, METTL1, METTL15, MIB1, MIGA2, MIOS, MKRN1, MPRIP, MRE11, MRPL16,
MRPL19, MRPL23, MRPL24, MRPL3, MRPL52, MRPL54, MRPS15, MRPS18B, MRPS2, MRPS25, MRPS26, MRPS27, MRPS28, MRPS35, MRPS6, MRPS9, MT1G, MT2A, MTMR4, MTRF1L, MYO1A, MZT2A, MZT2B, NAA35, NAALADL1,
NACA2, NAF1, NASP, NCKAP1, NCOA4, NDE1, NDUFA13, NDUFA2, NDUFA8, NDUFB2, NDUFB4, NDUFS2, NDUFV1, NDUFV2, NEUROG3, NFE2L3, NIPBL, NISCH, NME2, NRBF2, NSMCE2, NSMCE4A, NUP58, NUTM2A, OR10H1,
OR4C46, OR4K1, ORC3, OST4, OTUB1, P2RX3, PAK2, PALB2, PARS2, PAXIP1, PCNX3, PDCD5, PDCL3, PDSS1, PDZK1, PF4, PHF12, PIK3CA, PITPNM1, PKN3, PLAC8, PMM2, PMVK, POM121, PPA2,
PPP1R1A, PPP6C, PRCC, PRDM10, PRODH2, PRORP, PRUNE1, PSMG1, PTDSS1, PTK2, PTOV1, PXN, PYURF, QRSL1, RAB10, RAB11A, RAB6A, RAB7A, RALY, RARS2, RBM10, RCC1L, RCOR1, RCOR2, REV1,
RGP1, RGPD4, RHOC, RPUSD4, RRAGA, RRAGC, RTN3, RTTN, SHC1, SHLD2, SLC25A26, SLC25A38, SLC25A41, SLC35B2, SLC4A5, SLC7A1, SMARCA4, SOCS3, SOCS5, SOWAHC, SPEF1, SPTSSA, SREBF1, SSBP1, STAMBP,
STEEP1, STN1, STT3A, STX4, STXBP3, TACC3, TADA2A, TAF13, TBC1D28, TBL1XR1, TECR, TEKT4, TEN1, TFAP4, TIMMDC1, TM2D2, TM9SF2, TMEM165, TMEM230, TMEM92, TNPO1, TOR2A, TPM2, TPRKB, TRAF2,
TRIP13, TRMT10C, TRNAU1AP, TSC22D2, TUBB4B, TUBD1, TUBE1, TWF1, TWNK, TXNDC9, UBE2H, UBE2S, UBE2V1, UBE2Z, UFC1, UGT2B11, UQCR10, UQCRB, UQCRQ, USE1, USP18, UXS1, VCL, VEZT, VPS29,
VPS36, VPS4B, VTI1B, WARS2, WDR26, WDR4, WDR59, WDR73, XAGE3, XRCC2, XTBD1, YAP1, YEATS2, YPEL1, ZBTB12, ZMYND8, ZNF506, ZNF655, ZNF658, ZNHIT1, ZZZ3
